Disease: Chronic gastritis
Species: Homo sapiens
Database: DisGeNET, all sources
UMLS: C0085695
Class: Disease or Syndrome

Score below 0.1, mostly text-mined (114):
- S100A8 (S100 calcium binding protein A8)
- CXCL8 (C-X-C motif chemokine ligand 8)
- GSTM1 (glutathione S-transferase mu 1)
- GSTP1 (glutathione S-transferase pi 1)
- GSTT1 (glutathione S-transferase theta 1)
- IL1B (interleukin 1 beta)
- MUC1 (mucin 1, cell surface associated)
- BCL2 (BCL2 apoptosis regulator)
- IGH (immunoglobulin heavy locus)
- IL1RN (interleukin 1 receptor antagonist)
- MGMT (O-6-methylguanine-DNA methyltransferase)
- MLH1 (mutL homolog 1)
- PTGS2 (prostaglandin-endoperoxide synthase 2)
- TIMP3 (TIMP metallopeptidase inhibitor 3)
- TLR4 (toll like receptor 4)
- TNF (tumor necrosis factor)
- TP53 (tumor protein p53)
- ABCB6 (ATP binding cassette subfamily B member 6 (LAN blood group))
- RASSF1 (Ras association domain family member 1)
- ANXA1 (annexin A1)
- FAS (Fas cell surface death receptor)
- RUNX3 (RUNX family transcription factor 3)
- CD44 (CD44 molecule (IN blood group))
- CDKN2A (cyclin dependent kinase inhibitor 2A)
- CDX1 (caudal type homeobox 1)
- CDX2 (caudal type homeobox 2)
- CTNNB1 (catenin beta 1)
- CYP2C19 (cytochrome P450 family 2 subfamily C member 19)
- CYP2E1 (cytochrome P450 family 2 subfamily E member 1)
- DCC (DCC netrin 1 receptor)
- EGF (epidermal growth factor)
- FTL (ferritin light chain)
- GABPA (GA binding protein transcription factor subunit alpha)
- GATA4 (GATA binding protein 4)
- HSPA4 (heat shock protein family A (Hsp70) member 4)
- IFI27 (interferon alpha inducible protein 27)
- IFNGR1 (interferon gamma receptor 1)
- IL1A (interleukin 1 alpha)
- IL6 (interleukin 6)
- IL10 (interleukin 10)
- IL17A (interleukin 17A)
- IL18 (interleukin 18)
- IREB2 (iron responsive element binding protein 2)
- KIF2A (kinesin family member 2A)
- LGALS1 (galectin 1)
- LGALS9 (galectin 9)
- LTA (lymphotoxin alpha)
- MBL2 (mannose binding lectin 2)
- MDM2 (MDM2 proto-oncogene)
- MIF (macrophage migration inhibitory factor)
- MSMB (microseminoprotein beta)
- MST1 (macrophage stimulating 1)
- MSX2 (msh homeobox 2)
- MT-CO2 (mitochondrially encoded cytochrome c oxidase II)
- NFE2L2 (NFE2 like bZIP transcription factor 2)
- NOS2 (nitric oxide synthase 2)
- NOTCH1 (notch receptor 1)
- ABCB1 (ATP binding cassette subfamily B member 1)
- POMC (proopiomelanocortin)
- POU2F1 (POU class 2 homeobox 1)
- PSMD9 (proteasome 26S subunit, non-ATPase 9)
- PTEN (phosphatase and tensin homolog)
- RAG2 (recombination activating 2)
- RALA (RAS like proto-oncogene A)
- CCL5 (C-C motif chemokine ligand 5)
- SELL (selectin L)
- SKP2 (S-phase kinase associated protein 2)
- SLC22A1 (solute carrier family 22 member 1)
- TRBV20OR9-2 (T cell receptor beta variable 20/OR9-2 (non-functional))
- TERT (telomerase reverse transcriptase)
- TFF1 (trefoil factor 1)
- TFF2 (trefoil factor 2)
- TFRC (transferrin receptor)
- TGFB1 (transforming growth factor beta 1)
- THBS1 (thrombospondin 1)
- TLR2 (toll like receptor 2)
- WNT2 (Wnt family member 2)
- XRCC1 (X-ray repair cross complementing 1)
- XRCC3 (X-ray repair cross complementing 3)
- ZNF148 (zinc finger protein 148)
- MADCAM1 (mucosal vascular addressin cell adhesion molecule 1)
- CHST2 (carbohydrate sulfotransferase 2)
- ZNRD2 (zinc ribbon domain containing 2)
- DCTN6 (dynactin subunit 6)
- TNFSF13B (TNF superfamily member 13b)
- MALT1 (MALT1 paracaspase)
- TRIM31 (tripartite motif containing 31)
- TBC1D9 (TBC1 domain family member 9)
- REM1 (RRAD and GEM like GTPase 1)
- IL22 (interleukin 22)
- TMED7 (transmembrane p24 trafficking protein 7)
- GAL (galanin and GMAP prepropeptide)
- IL23A (interleukin 23 subunit alpha)
- TLR9 (toll like receptor 9)
- GKN1 (gastrokine 1)
- TP53AIP1 (tumor protein p53 regulated apoptosis inducing protein 1)
- IRX1 (iroquois homeobox 1)
- TLR10 (toll like receptor 10)
- TMPRSS13 (transmembrane serine protease 13)
- LMLN (leishmanolysin like peptidase)
- SLC39A11 (solute carrier family 39 member 11)
- TICAM2 (TIR domain containing adaptor molecule 2)
- MIR122 (microRNA 122)
- MIR142 (microRNA 142)
- MIR155 (microRNA 155)
- MIR192 (microRNA 192)
- MIR203A (microRNA 203a)
- MIR221 (microRNA 221)
- MIR222 (microRNA 222)
- MIR27A (microRNA 27a)
- MIR135B (microRNA 135b)
- TMED7-TICAM2 (TMED7-TICAM2 readthrough)
- MTCO2P12 (MT-CO2 pseudogene 12)
- H3P23 (H3 histone pseudogene 23)
